Stereotypic upper-extremity movements
Homo sapiens, Human Phenotype Ontology gene annotations

Abnormal movements of the upper extremities.

Identifier: HP:5200018
Parent terms: is a Motor stereotypy
Child terms with annotated genes: Recurrent hand flapping (39); Midline hand movements (34)

Genes with this phenotype in their diseases (1):
- CHD8 (chromodomain helicase DNA binding protein 8): intellectual developmental disorder with autism and macrocephaly (OMIM:615032, 1/1)

Further genes annotated to more specific terms (68):
AFF2, AP1S2, ASXL3, BCL11A, CACNA1B, CASK, CCNK, CDK19, CDKL5, CELF2, CIC, CNTNAP2, CSNK2A1, CUX2, DHPS, DHX30, DYRK1A, FDXR, FMR1, GABBR2, GNAI1, GRIA2, GRIK2, GRIN1, GRIN2A,
H4C5, HDAC4, HECW2, HERC2, HIVEP2, HNRNPH2, IQSEC2, JKAMP, KCNB1, KICS2, KLHL20, KMT5B, LARP7, LMNB1, MBD5, MECP2, MGAT2, MSL2, NAA20, NACC1, NAV3, NEXMIF, NOVA2, NTNG1, OCA2,
PDZD8, PRKAR1B, PUM1, RNU2-2, RNU5B-1, SATB1, SLC4A10, SMC1A, SYNGAP1, TAF4, TRAPPC6B, TRAPPC9, UBE3A, UGGT1, VAMP2, WDR83OS, WSB2, ZBTB18
